Organism: Homo sapiens
Source: Enrichr library GeDiPNet 2023
Set type: genes associated with a disease
Resource: http://gedipnet.bicnirrh.res.in/

Genes (293):
ACO2 ACTA2 ADAM30 ADCY3 ADCY7 ADGRL2 ADIPOQ ADRA1D AHR ALDH5A1 AMT ANKRD30A ANKRD55 ANTXR2 APEH ASAP2 ATG16L1 ATG16L2 ATG5 ATXN2 ATXN2L BACH2 BANK1 BCAS3 BLTP1
BRD2 BSN BTNL2 C10orf55 C17orf67 C1orf141 CARD9 CARINH CAVIN1 CCL2 CCND3 CCNY CCR5AS CD226 CD244 CD40 CD6 CD96 CDC37 CDC42SE2 CDH13 CDKAL1 CELSR3 CEP43 CIBAR2
CLCA2 CLEC16A CLN3 CMC1 CPEB4 CRB1 CREM CRP CRTC3 CRTC3-AS1 CUL1 CYLD DAG1 DAP DELEC1 DENND1B DNMT3A DOCK7 ELF1 EPHB4 ERAP1 ERAP2 ERN1 ETS1 FADS2
FAM171B FAM177A1 FCGR2A FCHSD2 FEN1 FERMT1 FIBP FN1 FNBP1 FNDC3A FOXO3 FPR2 FUT2 GAL3ST2 GATD3 GBA1LP GCKR GLYAT GNA12 GPBAR1 GPR18 GPR35 GPR65 GRK5 HDAC7
HGFAC HIPK1 HLA-B HLA-DQB1 HLA-DRB1 HORMAD2 HSPA1L IFIH1 IFNG IFNG-AS1 IFNGR2 IGF1 IGF2-AS IGHM IL10 IL12B IL18R1 IL18RAP IL19 IL1R1 IL23R IL27 IL2RA IL33R IL6
IL6R IMPG2 INAVA INKA2 INS-IGF2 INTS11 IRF6 IRGM ITGAL ITLN1 JAK2 JAZF1 KEAP1 KIF21B KSR1 LACC1 LEP LINC00598 LINC00824 LINC00993 LINC01147 LINC01250 LINC01475 LINC01620 LINC02213
LINC02341 LINC02471 LINC02863 LITAF LPP LRRK2 LRRK2-DT LTBR LURAP1L LYRM4 MAGI1 MAP3K8 MIR3936HG MLN MST1 MTHFR MUC19 MUC2 MYRF NCF4 NCF4-AS1 NDFIP1 NFATC1 NFKB1 NICN1
NKD1 NKX2-3 NLRP3 NOD2 NOS2 NOS2P1 NOTCH1 NPEPPS NR1H4 NR5A2 NRAD1 NUDT15 NXPE1 OSBPL3 OSMR P4HA2 PARK7 PER3 PHOX2B PKIG PLA2G4A PLAU PLCL1 PNKD POU5F1
PPARA PPARG PPP2R3C PRDM1 PRKCB PRKCQ PSMB9 PSORS1C3 PSTPIP1 PTPN2 PTPN22 PUS10 RASGRP1 RAVER1 RDX REL-DT RFT1 RGS14 RHOA RIC8B RIT1 RMI2 RPS6KB1 RSPO3 RTEL1
RTEL1-TNFRSF6B SBNO2 SBSPON SCAMP3 SCARNA5 SEMA6A SETD1A SH2B3 SIRAL2 SKAP2 SLAIN2 SLAMF8 SLC11A1 SLC22A23 SLC22A4 SLC22A5 SLC39A11 SLC9A8 SMAD3 SNX20 SP140 SPMIP7 STAT3 STAT4 STK11
SUOX TAB2 TAB2-AS1 TAGAP TAP1 TCF7 TCTA TEX41 TEX9 THADA TLR4 TLR9 TMBIM1 TMEM258 TNF TNFAIP3 TNFRSF14 TNFRSF1A TNFRSF6B TNFSF15 TNFSF8 TNIP1 TRAF3IP2-AS1 TRAP1 TSBP1-AS1
TSPAN14 TUBD1 TYK2 UBAC2 UBASH3A UBE2L3 UBE3D UQCR10 VTN VWA7 XACT ZBTB38 ZGPAT ZMIZ1 ZNF300 ZNF365 ZNF831 ZPBP2

Gene set: Crohn Disease
